Organism: Homo sapiens
Source: PathWhiz, Enrichment Map gene sets

Genes (37):
NUDT2 GUCY1B1 GART RRM1 GMPR NT5C2 ADA PFAS ENTPD8 ATAD1 DGUOK HPRT1 PDE4D ATIC AMPD1 PDE10A GMPS XDH PAICS GUK1 AK1 ITPA APRT ADCY2 ENTPD5
TXN PRPS1L1 GUCY1A2 RRM2 IMPDH1 NUDT5 NME6 ADSL PPAT ADSS2 PNP GDA

Pathway: Purine Metabolism
Identifier: PW000052
